microRNA set: RHOF
Species: Homo sapiens
Database: miEAA, miRTarBase mature

microRNAs (54):
hsa-miR-450a-1-3p, hsa-miR-665, hsa-miR-6840-3p, hsa-miR-149-3p, hsa-miR-363-5p, hsa-miR-524-3p, hsa-miR-6888-5p, hsa-miR-6134, hsa-miR-6756-5p, hsa-miR-4728-5p, hsa-miR-6788-5p, hsa-miR-6779-5p, hsa-miR-6880-5p, hsa-miR-6131, hsa-miR-1273h-5p, hsa-miR-6799-5p, hsa-miR-3173-3p, hsa-miR-3122, hsa-miR-3913-5p, hsa-miR-30b-3p, hsa-miR-30c-1-3p, hsa-miR-6837-5p, hsa-miR-3689b-3p, hsa-miR-3689d, hsa-miR-6745,
hsa-miR-4483, hsa-miR-1293, hsa-miR-148b-3p, hsa-miR-30c-2-3p, hsa-miR-383-3p, hsa-miR-3165, hsa-miR-6851-5p, hsa-miR-3975, hsa-miR-3689a-3p, hsa-miR-4477b, hsa-miR-525-3p, hsa-miR-6891-5p, hsa-miR-6883-5p, hsa-miR-16-5p, hsa-miR-7977, hsa-miR-5003-3p, hsa-miR-7106-5p, hsa-miR-6513-5p, hsa-miR-6780a-5p, hsa-miR-323a-5p, hsa-miR-6785-5p, hsa-miR-4284, hsa-miR-24-3p, hsa-miR-6766-5p, hsa-miR-30a-5p,
hsa-miR-4685-5p, hsa-miR-3689c, hsa-miR-887-5p, hsa-miR-1245b-3p
